Factor: Nr0b1 (nuclear receptor subfamily 0, group B, member 1)
Species: Mus musculus
Database: ChIP-Atlas target genes
Method: ChIP-seq peaks within 1 kb of the transcription start site, averaged over public experiments; at most 1,000 genes are listed

Genes ranked by mean peak score (1000):
Prdm14, Zyg11a, Gm3173, Rif1, Mib2, Klk1, Mllt6, Rpe, Sspn, Icam1, Rbm14, Gm21992, Smg5, Gm3696, Gjc1, Spp1, Otx2, Gm3558, Jund, Plcxd1, Arl15, Clk1, Dynlt2a2, Dynlt2a3, Wscd2,
Gm3752, Tex50, Tcte3, Gm2956, Snx10, G6pc3, Ermardl2, Ermard, Mtf2, Gde1, Ermardl1, Upp1, Trp53bp1, Wsb2, Gm33933, Akap19, Adgra2, Gm2237, Iars1, Gm3739, Slc35f2, Gadd45g, Enpp4, Sfi1, Cabcoco1,
Yars1, S100pbp, Ppp1r15b, Eif4e1b, Stk38, Slc43a1, Tfe3, Itga9, Pou5f1, Nop58, Cpt1a, Hivep3, Notch4, Gm3005, Pou2f1, Prmt8, Mettl1, Gtpbp4, Eef1akmt3, Mkrn1, D830030K20Rik, Cnpy1, Rb1cc1, Cpsf4l, Hlf,
Cst3, Rhpn2, Tomm5, Pemt, Pde7a, Gm3264, Eno1, Sh2b1, Ccdc194, Cripto, Utp25, Gid8, Dido1, Ak1, Ubr5, Neurog1, Etfrf1, Dnai7, Slc39a14, Os9, Fbxo27, Slc25a39, Haus1, Atp5f1a, Adap1,
Shcbp1l, Pnldc1, Arhgdia, Wdr4, Fbxo15, Spred1, Znrf1, Asb8, B4galt5, Mbd3, Gm3667, A2m, Bmpr1b, Fabp3, Gm3488, Fzd2, Rbpj, Tbrg4, Itpka, Secisbp2, Klk1b22, Zcrb1, Pphln1, Pigw, Myo19,
Mrpl12, Sdf4, B3galt6, Mthfd1l, Acp6, Izumo2, Zfp42, Kansl3, Gtf2h3, Fubp3, Eif2b1, Bcat1, Urb2, Taf5l, Abcg2, Uchl5, Ro60, Mobp, Sema4b, Trip4, Nid2, Trap1, Mreg, Gmfg, Phc1,
1700008O03Rik, Mthfd1, Lactb2, Mpp7, Dgkh, Stat4, Sh3kbp1, Mllt1, Gpc4, Dimt1, Tmem191, Sgk1, Rrp1b, Ldb1, Tmco1, Aen, Dhrs13, Wdr43, Tmem39a, Lhfpl7, Coq10a, Pkia, Entrep2, Thbs2, Eif4h,
Adgrg5, Trmt2a, Ranbp1, Pmvk, Uspl1, Hspa9, Eif3l, Ddx18, Gar1, Eprs1, Cd38, Dhx32, Msh6, Atic, Atad3a, Brca2, Mars1, Sulf1, Zfp451, Alkbh7, Letmd1, Hesx1, Hspb7, Cluh, Aldh18a1,
Atp5mc3, Mymx, Etv4, Coq5, Eif4a1, Uba2, Rgs12, Nck2, Got2, Lsm14b, Pde8a, Rac1, Stap2, Mpnd, Grk3, Ca14, Tars1, Lrriq4, Lrrc34, Fzd10, Cox5a, Tfrc, Nat10, Zmat5, Uqcr10,
Rps28, Ndufa7, Nadsyn1, Dhcr7, Rfx4, Larp1, Rbm47, Nhsl3, Trmt61a, Slc25a1, Runx1t1, Rpp38, Polr1b, BC028528, Trmt5, Slc38a6, Slc25a3, Ndufb6, Brwd1, Smarca5, Cdk7, Ubfd1, Ears2, Dnajc11, Mtg1,
Nle1, Rnmt, Gars1, Mims1, Sgk3, Pbrm1, Rerg, Dmtn, Porcn, Nup133, Trim36, Mag, Slc16a6, Enah, Arsg, Stk35, Hspe1, Hspd1, Ddx21, Anapc10, Abce1, Tnni3, U2surp, Mak16, Cep70,
Zfp996, G2e3, Igfbp2, Gpatch4, Ddit3, Rnf10, Foxk2, Zfp1001, Calu, Gmnn, Krt222, Dner, Mrpl30, Mitd1, Spats1, Sft2d1, Dhps, Slc7a3, Tdh, Sox12, Spdye4c, Cdk15, Eif2s3x, Prickle1, Slc12a2,
Wnt8a, Zfp946, Triml2, Vegfc, Zfp568, Slc12a8, Nop2, Cdc42ep4, Nanog, Serbp1, Eif1, Rpl12, Lrsam1, Wdfy3, Psat1, Nme1, Dnajc6, Uba52, Dhx33, Zfp28, Psme3, Zbtb40, Tmem220, Tlnrd1, Sugp2,
Armc6, Tsr1, Shmt1, Sgsm2, Rnasel, Rangap1, Oas1g, Islr2, Dph5, Rara, Ldha, Nova2, Nefl, Xpot, 4833439L19Rik, Naca, Elovl6, Nr5a2, Gipc2, Wee1, Snx18, Nucleolin, Gpr19, Necab1, Gm20346,
Ptprz1, Mapk8, Trmo, Ptdss2, Dennd2b, Zfp148, Lima1, Cyrib, Chrm4, Ywhag, Cox20, Prpf3, A930018P22Rik, Mrpl20, Prmt6, Trnau1ap, Slc6a9, Prrc1, Gorasp2, Pcolce, Ldhb, Rrp15, Osbpl1a, Mad1l1, Pura,
Hnrnpr, Crmp1, Ddb1, Ppat, Paics, Nfix, Chd1l, Ercc6, Xrcc5, Nfyc, Hexb, Kmt2c, Chmp1b, Npm1, Cyp20a1, Esrra, Pms2, Aimp2, Abhd17c, Tubb3, Slc12a4, Polr3h, Pgam1, Gmfb, Trmt10a,
Srd5a1, Rpl22, Rev1, Nsun2, Mttp, C1qbp, Vps4b, Tab1, Sde2, Tomm20, Slc12a9, Psen1, Ttpal, Zmynd12, Ube2z, Rpl10a, Qtrt1, Ppcs, Macroh2a1, Igsf9, Dazap1, Sirt3, Psmd13, Mcm3, Anp32b,
Mrm1, Dlgap4, Rusc2, Ifitm7, Eif3e, Cstf1, Bmerb1, Aurka, Tcp1, Sdad1, Pfas, Nifk, Mrpl18, Map1s, Kdm8, Gtf2ird2, Exosc6, Txndc9, Ppil4, Eif5b, Zfp658, Prmt3, Noc2l, Ndufa10, Twnk,
Mrpl43, Sphk2, Rpl18, Rps19, Ptma, Phlda3, Angptl4, Trappc10, Tnnt1, Ptp4a1, Ndufa12, Cpsf1, Mdh1b, Fastkd2, Capn5, Cecr2, Bcap29, Tial1, Mif, Ppp1r12b, Klhl34, Dusp12, Dph7, Cpeb3, Stt3b,
Arhgef1, Tle5, Il33, Ube2j2, Dph1, Rnf125, Foxred2, Cbx5, Rrs1, Tmem185b, Rfc1, Gm38396, Eps15, Tbl3, Ryr2, Ifitm1, Cop1, Atf6, N4bp2, Cenpu, Tfdp1, Rab44, Pcbp1, Gnpda1, Ppan,
Ipo7, Vars1, Klf16, D17H6S56E-5, Zdhhc3, Trim7, Rsph3b, Lonp1, Ist1, Gale, Exosc7, Catsperd, Sntb2, Rab3gap2, Nip7, Cog8, Atoh1, Abcg1, Fblim1, Fam149b, Ecd, Abl1, Rubcn, Fyttd1, Cops8,
Zfp710, Slc6a16, Mrps18a, Kif18a, Fut10, Ogdh, Odc1, Mcph1, Faim, Hnrnpf, Adh5, Aasdh, Noc4l, Ddx51, Ptpa, Lsm2, Crat, Adpgk, Zfp819, Snx5, Pus1, Mgme1, Sfrp1, Tfap4, Slc7a1,
Psph, Cct6a, Tomm40l, Prdm11, Calm3, Phyh, Ndrg2, Mrpl1, Klhdc4, Eif3a, Calm5, BC003965, Yae1d1, Tfpi, Pabpc1, Khdrbs1, Fbxw2, Atg10, Uqcc6, Rps8, Wiz, Ddx55, Zfp532, Wdr74, Ubl3,
Nr1d1, Gnai1, Eif2b3, Hemk2, Mknk1, Ddost, Terf1, Syne3, Clns1a, Spring1, Rnft2, Pdia4, Actr3, Tbrg1, Mapk6, Klf10, Ddx50, Noxo1, Gfer, Asb16, Retreg2, Palld, Fam169b, Cnppd1, Rpf2,
Dennd2c, Tfb2m, Ppia, Ndrg3, Mesd, Gtf3c6, Cnst, Wipf2, Txnl4a, Naa12, Eif4a3, Tsn, Trim25, Gm12500, Ddx56, Cyp2s1, Ampd2, Zdhhc18, Trp53rkb, Rad1, Pdpr, Kctd1, Brix1, Rps20, Rasl2-9,
Pabpc4, Kifc5b, Ca3, Pdk1, Nolc1, Slc61a1, Mat2b, Hsd17b11, Ephx3, Diaph1, Ccdc68, Nprl3, Akip1, Slc5a11, Mat2a, Atl3, Nol4l, Mrps23, Map1a, Gcsh, Eps15l1, Zzz3, Plekha8, Luc7l, Cdkn1a,
Cad, Adk, Wdr55, Mphosph10, Mcee, Get1, Cisd2, Zfp292, Thumpd3, Slc16a5, Nipal1, Mrpl4, Cherp, Ythdf3, Rxrg, Pigc, Inhbe, 4930558K02Rik, Zfp609, Svop, Phf10, 1700016H13Rik, Smg1, Rida, Pop1,
Atf7, Ly6g6e, Lmbrd1, Kpnb1, Hdgf, Haspin, Akap1, Tm7sf3, Golga1, Rptor, Rps13, Nav2, Nars1, Mrps15, Cgref1, Slc39a3, Ncbp2, Ptprf, Foxh1, Ncbp2as2, Fancd2os, Tmem147, Mrpl39, Urgcp, Ssrp1,
Cep85, Adat1, Zmym6, Srm, Pitpnb, Mall, Crk, Tma16, Saysd1, As3mt, Abcc10, Slc3a2, Ppa1, Klhdc7a, Fam185a, Ccdc146, Ankrd37, Xrn2, Mcmdc2, Mob4, Alad, Trim59, Senp5, Rabgef1, Hscb,
Chek2, Zfpl1, Hsp90ab1, D5Ertd579e, Cdca5, Champ1, Amt, Akain1, Zc3h8, Pigm, Mybbp1a, Cyth1, Usp36, Pxk, Msrb2, Mcm6, Lpar1, Eif1ad, Ebna1bp2, Cfap57, Banf1, Vrtn, Taf12, Septin1, Rp1l1,
Zscan10, Slc6a7, Slc25a28, Cmss1, Mrto4, Micos10, Hnrnpl, Glis2, Emc1, Amacr, Unc50, Ube2s, Nyx, Nfkbid, Coa5, Abi2, Spg11, Snrnp200, Morf4l1, Kin, Dus1l, Atp5pf, Atp5f1c, 1810024B03Rik, Slc25a4,
Rpl31, Gm1070, Epn1, Vps28, Rpp25, Oplah, Chtop, Cdc73, Ago3, Chlsn, Zfp97, Pdcd11, Ivns1abp, Ccm2, Atp5mk, Ankrd28, Rabggta, Rab33b, Plekhf2, Palb2, Myo10, Hinfp, Hck, Dctn5, Dbnl,
Stmn1, Pvr, Impdh2, Chrnb2, Amdhd2, Zfp985, Oxnad1, Kifc1, Dph3, Clptm1l, Atp5f1e, Tomm7, Stk31, Spint1, Mrps33, Med11, Lpp, Gnpat, E2f7, Fsaf1, 2410002F23Rik, Tm4sf5, Slc49a4, Dync1i2, Polr1has,
Polr1h, Xpnpep3, Timm44, Stmn2, St13, Polr3b, Phf7, Laptm4a, Kif20b, Dram2, Cept1, Bap1, Vwa3a, Mob2, Cyp4f13, Atmin, Anapc11, Alyref, Tada2a, Osr2, Ntpcr, Mtx2, Map1lc3b, Lhx1, Birc6,
Rps3a1, Ccdc57, Camk2a, Zfp998, 1700102P08Rik, Sfxn1, Nlrc3, Eif4e2, Klf11, Kcnb1, Hdhd2, Cox17, Arpc2, Ampd3, Yy1, S100a10, Kmt2d, Bax, Zbtb25, Zbtb1, Lrrfip1, Eogt, Vars2, Rabl3, Pum2,
Pet117, Nsa2, Kat14, Hdhd3, Gtf2e1, Gfm2, Eif2s2, Bmp4, Adnp, Snx17, Rps21, Nr1d2, Eif2b4, Anxa11, Stxbp4, Nvl, Hic2, Dgka, Csrnp1, Cox11, Cenpf, Pelp1, Mrpl54, Mettl25, Ccdc59,
Wdfy1, Timm9, Nudt9, Asns, 2700049A03Rik, Smim20, Puf60, Otulin, Lrrc8a, Gnpnat1, Epb41l4b, Eif4e, Atxn2, Zbtb49, Tjp3, Rasgef1a, Lyar, Kank2, Il1rapl1, Dyrk3, Dctd, Ydjc, Rnf44, Ran, Ptp4a2,
Nudt3, Fitm2, Ccdc116, Casz1, Agtrap, Triap1, Stn1, Slc35e1, Pfdn2, Nras, Nit1, Mettl18, Hint3, Gatc, BC055324, Tmem177, Tex30, Fam162a, Mix23, Brd3os, Wdr27, Pitpnm2, Ints7, Dtl, Cacybp,
Ankrd6, 1600012H06Rik, Wdr77, Spout1, Ndufaf4, Mme, Mb21d2, Dennd10, Atp5pb, Trp53inp2, Tjp2, Dpp3, Srpk1, Spry4, Slc26a10, Mtch2, Uck1, Tomm6, Ssbp1, Jrk, Id2, BC048403, Vps52, Tppp3, Tmem209,
Thoc1, Ssmem1, Rps18, Lrp3, Lonp2, Coq2, Cmtr2, Btf3l4, Arfgef2, Usp42, Tsnax, Rragc, Phb2, Emg1, Dtd1, Cox7c, Tbkbp1, Slc4a3, Rfesd, Ppfibp2, Mcoln1, Chrac1, Vstm5, Tex10, Stag3
